Organism: Mus musculus
Source: Mouse Genome Informatics, Mammalian Phenotype annotations of single-gene genotypes

Genes whose perturbation gives this phenotype (3):
- Dvl1 (dishevelled segment polarity protein 1): Dvl1<tm1Awb>/Dvl1<tm1Awb> PMID:9298901
- Usf1 (upstream transcription factor 1): Usf1<tm1Msw>/Usf1<tm1Msw> PMID:9520440
- Cplx2 (complexin 2): Cplx2<tm1Bros>/Cplx2<tm1Bros> PMID:12915444

Phenotype: abnormal whisker trimming behavior
anomaly in the behavior of plucking or biting off of the whiskers/vibrissae from other individuals of a cohort
Identifier: MP:0001446
Synonyms: abnormal whisker trimming behaviour
Parent terms: is a abnormal allogrooming behavior
